GO term: multicellular organism growth
Species: Bos taurus
Database: Gene Ontology annotations
Description: The increase in size or mass of an entire multicellular organism, as opposed to cell growth.
Identifier: GO:0035264
Parent terms: is a multicellular organismal process; is a developmental growth
Aspect: biological process
Evidence codes: IEA electronic annotation

Genes annotated directly: involved in, IEA (4):
PRICKLE1, EP300, BLOC1S6, GHRH
